Phenotype: abnormal intracellular protein transport during vegetative growth
Species: Schizosaccharomyces pombe
Database: PomBase single-locus phenotype annotations
Description: A transport phenotype observed in the vegetative growth phase of the life cycle in which intracellular protein transport is abnormal.
Identifier: FYPO:0000215
Parent terms: is a abnormal protein transport during vegetative growth
Child terms with annotated genes: abnormal protein export from nucleus during vegetative growth (18); abnormal protein targeting during vegetative growth (10); abnormal protein import into nucleus during vegetative growth (3); decreased SRP-dependent cotranslational protein targeting to membrane during vegetative growth (1); abnormal protein transport along microtubule during vegetative growth (1); abolished protein localization via NVT pathway (6)

Genes whose perturbation gives this phenotype (1):
- cdc42 (Rho family GTPase Cdc42): cdc42-L160S (amino_acid_mutation, Not assayed or wild type, microscopy) PMID:23060961

Further genes annotated to more specific terms (38):
ape2, ark1, cdt2, clp1, coa5, cox19, cox4, cox6, cox8, cpc2, crm1, cut2, cyc3, gga22, imp1, klp6, lap2, mid1, msn5, nbr1, oxs1, pik3, plo1, prz1, qcr2,
qcr6, qcr9, rip1, sco1, SPOM_SPBC1709.03, srp54, sst2, sst4, sst6, tea2, vps33, vps901, ypt7
